Organism: Homo sapiens
Source: Harmonizome dataset HMDB Metabolites of Enzymes
Set type: metabolite
Association: protein-metabolite associations by manual literature curation
Measurement: association by literature curation

Genes (34):
- CPT1B (carnitine palmitoyltransferase 1B)
- CETP (cholesteryl ester transfer protein)
- APOA1 (apolipoprotein A1)
- LIPG (lipase G, endothelial type)
- MGLL (monoglyceride lipase)
- CEL (carboxyl ester lipase)
- CD36 (CD36 molecule (CD36 blood group))
- DGAT1 (diacylglycerol O-acyltransferase 1)
- APOC3 (apolipoprotein C3)
- CPT2 (carnitine palmitoyltransferase 2)
- LIPC (lipase C, hepatic type)
- PNLIP (pancreatic lipase)
- P4HB (prolyl 4-hydroxylase subunit beta)
- CPT1A (carnitine palmitoyltransferase 1A)
- APOE (apolipoprotein E)
- PNLIPRP1 (pancreatic lipase related protein 1)
- LPL (lipoprotein lipase)
- PNPLA4 (patatin like domain 4, phospholipase and triacylglycerol lipase)
- APOB (apolipoprotein B)
- PNPLA3 (patatin like domain 3, 1-acylglycerol-3-phosphate O-acyltransferase)
- PNLIPRP2 (pancreatic lipase related protein 2 (gene/pseudogene))
- LIPF (lipase F, gastric type)
- MOGAT3 (monoacylglycerol O-acyltransferase 3)
- SLC27A1 (solute carrier family 27 member 1)
- LIPA (lipase A, lysosomal acid type)
- MOGAT2 (monoacylglycerol O-acyltransferase 2)
- MOGAT1 (monoacylglycerol O-acyltransferase 1)
- APOA4 (apolipoprotein A4)
- CES1 (carboxylesterase 1)
- LIPE (lipase E, hormone sensitive type)
- PLB1 (phospholipase B1)
- DGAT2 (diacylglycerol O-acyltransferase 2)
- APOA5 (apolipoprotein A5)
- MTTP (microsomal triglyceride transfer protein)

Gene list: TG(18:2(9Z,12Z)/22:0/18:3(9Z,12Z,15Z))
Link: http://www.hmdb.ca/metabolites/HMDB52479
